# PKN2 (protein kinase N2)

Organism: Homo sapiens
Source: KEA3, PhosphoSitePlus 2021 library
Content: substrates from PhosphoSitePlus

Substrates (1):
- MEFV (MEFV innate immunity regulator, pyrin)
